PU 02
Homo sapiens, Probes & Drugs

Targets (8):
- HTR3A (5-hydroxytryptamine receptor 3A): biochemical pActivity 5.89; cellular pActivity 6.21
- HTR3B (5-hydroxytryptamine receptor 3B): cellular pActivity 6.37
- HTR3C (5-hydroxytryptamine receptor 3C): cellular pActivity 6.08
- HTR3E (5-hydroxytryptamine receptor 3E): cellular pActivity 6.15
- KMT2A (lysine methyltransferase 2A): biochemical pActivity 5.15
- MAPT (microtubule associated protein tau): biochemical pActivity 4.88
- MEN1 (menin 1): biochemical pActivity 5.15
- RORC (RAR related orphan receptor C): biochemical pActivity 5.05
